GO term: N-terminal peptidyl-serine trimethylation
Species: Xenopus tropicalis
Database: Gene Ontology annotations
Description: The trimethylation of the N-terminal serine of proteins to form the derivative N,N,N-trimethylserine.
Identifier: GO:0035573
Parent terms: is a N-terminal protein amino acid modification
Aspect: biological process
Evidence codes: ISS sequence or structural similarity

Genes annotated directly (1):
- ntmt1 (N-terminal Xaa-Pro-Lys N-methyltransferase 1): acts upstream of or within, ISS
